# CHEMBL608532

Organism: Homo sapiens
Source: DSigDB
Evidence: Therapeutic Target Database

Inhibitor (8):
- MAPK1 (mitogen-activated protein kinase 1)
- MAPK11 (mitogen-activated protein kinase 11)
- MAPK12 (mitogen-activated protein kinase 12)
- MAPK14 (mitogen-activated protein kinase 14)
- MAPK8 (mitogen-activated protein kinase 8)
- PRKCA (protein kinase C alpha)
- ROCK1 (Rho associated coiled-coil containing protein kinase 1)
- RPS6KB1 (ribosomal protein S6 kinase B1)
